Relations of Homo sapiens BIN2 in MSigDB transcription factor motif sets, through Pathway Commons

BIN2 has its expression controlled by ETV4; GABPA; GABPB2; PPARA; SPI1.